# Stickler syndrome

Organism: Danio rerio
Source: Alliance of Genome Resources disease annotations
Evidence codes: IEA electronic annotation

A syndrome that is characterized by a distinctive facial appearance, eye abnormalities, hearing loss, and joint problems.

Associated genes (7):
- col9a1b (collagen, type IX, alpha 1b): implicated via orthology, IEA based on COL9A1 (Hsa)
- col9a1a (collagen, type IX, alpha 1a): implicated via orthology, IEA based on COL9A1 (Hsa)
- col2a1a (collagen, type II, alpha 1a): implicated via orthology, IEA based on COL2A1 (Hsa)
- col11a2 (collagen, type XI, alpha 2): implicated via orthology, IEA based on Col11a2 (Mmu)
- col9a3 (collagen, type IX, alpha 3): implicated via orthology, IEA based on COL9A3 (Hsa)
- col2a1b (collagen, type II, alpha 1b): implicated via orthology, IEA based on COL2A1 (Hsa)
- col9a2 (collagen type IX alpha 2 chain): implicated via orthology, IEA based on COL9A2 (Hsa)

Further genes annotated to more specific terms (2):
- col11a1a (collagen, type XI, alpha 1a)
- col11a1b (collagen, type XI, alpha 1b)

Identifier: DOID:0080046
Parent terms: is a syndrome; is a connective tissue disease
Child terms with annotated genes: Stickler syndrome 2 (2); Stickler syndrome 1 (2); otospondylomegaepiphyseal dysplasia, autosomal dominant (1)
